# sucrose mediated signaling

Organism: Saccharomyces cerevisiae S288C
Source: Gene Ontology annotations
Aspect: biological process
Evidence codes: IMP mutant phenotype

The series of molecular signals mediated by the detection of sucrose.

Genes annotated directly (1):
- GPR1 (Gpr1p): involved in, IMP PMID:15494315

Identifier: GO:0009745
Synonyms: sucrose mediated signalling
Parent terms: is a sugar mediated signaling pathway; part of cellular response to sucrose stimulus
